Organism: Homo sapiens
Source: Probes & Drugs

Targets (5):
- FTL (ferritin light chain): biochemical pActivity 4.4
- GAA (alpha glucosidase): biochemical pActivity 5.68
- AMPC: biochemical pActivity 4.25
- MAPT (microtubule associated protein tau): biochemical pActivity 4.9
- IMPA1 (inositol monophosphatase 1): biochemical pActivity 6.9

Compound: PD226177
